Organism: Mus musculus
Source: Enrichr library MGI Mammalian Phenotype Level 4 2024
Set type: genes associated with a phenotype
Resource: http://www.informatics.jax.org/

Genes (9):
- Chmp2b (charged multivesicular body protein 2B)
- Csk (c-src tyrosine kinase)
- Gpx1 (glutathione peroxidase 1)
- Grn (granulin)
- Gstz1 (glutathione transferase zeta 1 (maleylacetoacetate isomerase))
- Kras (Kras proto-oncogene, GTPase)
- Tlr4 (toll-like receptor 4)
- Ttn (titin)
- Vcp (valosin containing protein)

Gene set: Cellular Necrosis MP:0000316
